Compounds and their targets, Probes & Drugs
Organism: Homo sapiens

PD232101: MAPK1 (biochemical pActivity 6.1)
PD232369: MAPK1 (biochemical pActivity 6.1)
PD233718: MAPK1 (biochemical pActivity 6.1)
PD055587: MAPK1 (biochemical pActivity 6.1); FTL (biochemical pActivity 4.65); AMPC (biochemical pActivity 5.4)
DEL-22379: MAPK1 (biochemical pActivity 6.3)
WAY-298250: MAPK1 (biochemical pActivity 6.3)
PD148084: MAPK1 (biochemical pActivity 6.35); MAPT (biochemical pActivity 6.4); KDM4E (biochemical pActivity 4.7)
PD228368: MAPK1 (biochemical pActivity 6.45)
WAY-304051-A: MAPK1 (biochemical pActivity 6.5)
PD138263: MAPK1 (biochemical pActivity 6.65); MAP3K7 (covalent; biochemical pActivity 8.77); MAP2K1 (covalent; biochemical pActivity 8.02)
PD229931: MAPK1 (biochemical pActivity 6.7); GAA (biochemical pActivity 6.55)
PD233885: MAPK1 (biochemical pActivity 6.8); TGR (biochemical pActivity 4.35); FFP (biochemical pActivity 4.2)
WAY-357996: MAPK1 (biochemical pActivity 6.87)
PD005694: MAPK1 (biochemical pActivity 7.07); MAPK10 (biochemical pActivity 6.26)
PD229817: MAPK1 (biochemical pActivity 7.1)
KO-947: MAPK1 (biochemical pActivity 8.0); MAPK3 (biochemical pActivity 8.0)
CAY10561: MAPK1 (biochemical pActivity 8.22)
PD082276: MAPK1 (biochemical pActivity 8.4); GSK3B (biochemical pActivity 5.64)
ravoxertinib: MAPK1 (biochemical pActivity 8.48)
PD085421: MAPK1 (biochemical pActivity 8.52)
PD144365: MAPK1 (biochemical pActivity 8.52); MAPK3 (cellular pActivity 6.2)
ASN007: MAPK1 (biochemical pActivity 8.7); MAPK3 (biochemical pActivity 8.7)
ERK1/2 inhibitor 7: MAPK1 (biochemical pActivity 9.52)
CHEMBL3590110: MAPK1 (cellular pActivity 6.33); MAPK3 (cellular pActivity 6.33)
HRS-4642: MAPK1 (cellular pActivity 9.12); MAPK3 (cellular pActivity 9.12)
PD235135: MAPK1 (covalent)
PD235136: MAPK1 (covalent)
PD235137: MAPK1 (covalent)
PD235138: MAPK1 (covalent)
PD235139: MAPK1 (covalent)
PD235140: MAPK1 (covalent)
PD235132: MAPK1 (covalent; biochemical pActivity 4.1)
PD235133: MAPK1 (covalent; biochemical pActivity 4.54)
PD235130: MAPK1 (covalent; biochemical pActivity 4.92)
PD138789: MAPK1 (covalent; biochemical pActivity 5.0; cellular pActivity 5.12); MAPK3 (cellular pActivity 5.0)
PD235134: MAPK1 (covalent; biochemical pActivity 5.11)
PD138786: MAPK1 (covalent; biochemical pActivity 5.24)
PD138791: MAPK1 (covalent; biochemical pActivity 5.29; cellular pActivity 5.06); MAPK3 (cellular pActivity 5.29)
PD235131: MAPK1 (covalent; biochemical pActivity 5.47)
PD138785: MAPK1 (covalent; biochemical pActivity 5.62; cellular pActivity 5.68); MAPK3 (cellular pActivity 5.62)
